Compound: cyproheptadine hydrochloride
Species: Homo sapiens
Database: DSigDB
Evidence: approved drug, PubChem bioassay activity

Targets (12):
- DRD2 (dopamine receptor D2)
- WEE1 (WEE1 G2 checkpoint kinase)
- CHRM1 (cholinergic receptor muscarinic 1)
- HRH1 (histamine receptor H1)
- CHRM4 (cholinergic receptor muscarinic 4)
- ABCB1 (ATP binding cassette subfamily B member 1)
- DRD3 (dopamine receptor D3)
- CACNA1H (calcium voltage-gated channel subunit alpha1 H)
- CHRM5 (cholinergic receptor muscarinic 5)
- HTR1E (5-hydroxytryptamine receptor 1E)
- DRD1 (dopamine receptor D1)
- KCNH2 (potassium voltage-gated channel subfamily H member 2): Potency 10.0 uM
